Organism: Homo sapiens
Source: Harmonizome dataset TISSUES Text-mining Tissue Protein Expression Evidence Scores
Set type: tissue
Association: protein-tissue associations from automated text-mining of biomedical literature
Measurement: association by text-mining

Genes (436):
TPM1, TTN, TREH, CS, HK1, PFKM, CFL2, TNNT2, SLITRK1, MICAL2, MYOD1, GSN, IDH3B, MYL12A, OBSCN, NRF1, IFNG, PMP2, PYGB, PYGL, PYGM, MYF5, IDH2, VGLL2, TBX6,
DNAH8, NPS, LRRFIP2, PRODH, PHF12, VGLL1, MB, MCEE, PAX3, MYLK, KIRREL3, PRPF40B, IDH3G, PPP1R12B, DHTKD1, IDH3A, MNX1, C16orf82, CPA1, MOGAT3, MSGN1, TAFAZZIN, PC, DMD, GAPDH,
LBX1, FBXO3, ACHE, PSMC4, GOT2, TAGLN3, OGDH, PKLR, HSBP1, MYRF, NOTUM, SUCLA2, PARL, HK3, MOGAT2, RHBDL1, TANC2, MDH2, PARVA, CALHM1, MDH1, GPT2, PKM, VGLL3, LRRFIP1,
MN1, UNC45B, NOTCH1, COL15A1, MOGAT1, OLFML3, MYL1, HCCAT5, METTL13, PSMC5, MGAM, HPGDS, LRPPRC, GSTK1, PYCR2, HADH, HSPA4, PYCR3, FABP3, COQ2, DGKB, MYOG, SEPHS1, GJB4, SFMBT1,
DGKE, UBN1, LGALS4, TLL1, TRIP6, EP400, ATP5IF1, DDX20, RPA3, PVALB, HSPB8, SDF4, ACTA1, LPL, MYLK2, MLST8, UBE2K, MECOM, GPT, C1QTNF12, KLF10, GK, ADSL, FBP1, FBXW2,
TNNT3, RBM4, MTUS1, MYL2, WDR1, LPP, CPA2, LATS1, ACO2, ATP2A1, POMT2, GAS2, ETFDH, CHRNA4, GYS2, CA7, SDHD, TYR, BMPER, SELENON, FMN1, FERMT2, ZFPM1, HDX, DDX19B,
ACKR1, NNT, BRWD1, VIL1, EML1, GAPDHS, LRRK2, ATL1, PSMC6, TMPRSS15, LEMD3, FAIM2, MINK1, POTEI, KCNC1, UBE2S, ACT, CPB2, CALM3, CALM2, CALM1, CLCN1, TBCE, POTEF, FUCA1,
DPYS, CASK, RPL22, MYF6, SGTA, GSTO1, GYS1, CALD1, DNASE1L3, MLC1, COQ9, SHH, AMPD3, UNC13B, DPYSL3, TRIM37, GDF11, COL4A2, FKBP2, ATP11A, SCN3A, MACF1, PINK1, ACTN1, CSRP3,
PSMD4, OXCT1, ST13, SELENOW, CPB1, RYR1, SEPSECS, HINT1, AMPD2, GRB2, GJB3, HSP90AA1, ZC3H12D, PNMA2, SLC25A3, MYH2, STATH, NID1, CD47, DNM2, MBNL1, PAX1, FLOT2, TNNT1, AATF,
BDH1, PF4, TWIST2, GNAQ, ACTG2, MAPK7, MYL3, SPAST, ELL, VWF, CTRL, CPT2, SPSB1, TAGLN, SLC25A19, MMP10, PRDX3, ESD, MYH7, GLB1, AMPD1, CLU, TERF2, CAT, FLNA,
SETD2, LAMB2, SGCD, SCN8A, CSN3, HNF4A, LGALS3BP, GYPE, ACTA2, LMX1A, IL9, PPP3R1, HRG, NME3, NME4, ARF1, MYO6, IDO1, SIGLEC10, RBSN, CSPG5, SCN4A, H2AC20, H2AC19, H2AC18,
GDNF, LARS1, NME2, PPP1R12A, WAS, GADD45A, MCAM, TAC1, UCN, ELN, SLC25A16, GLUD1, RHOA, ABCC8, UCN3, UCN2, ST8SIA2, H2AC7, H2AC14, H2AC12, H2AJ, MACROH2A2, ANK1, H2AC17, H2AB1,
H2AZ2, H2AB2, H2AC11, STAT6, H2AC4, H2AC8, MACROH2A1, TUBA1A, EIF4EBP1, AP1M2, AP2M1, NCOR1, PAPSS1, LMNA, TBX1, S100A6, GPX5, GPX4, GPX1, CENPV, CSN1S1, SIL1, COL18A1, CAPN2, STOM,
SCTR, FGF9, CTSS, COL4A1, PDS5B, PGAM2, PCLAF, SOX5, DAG1, CAMK2B, CALB2, TP53INP1, ZYX, PTPRD, PTPN12, ANK3, NAGA, PGAM1, SOCS3, GUCY2C, BPGM, NPR1, B3GAT1, EMD, RETNLB,
FAT1, MAVS, PPP6C, BMP3, PPP5C, PPP3CC, CXCL1, PPP2CB, MVP, MYH6, PPEF1, PTGDR, TIMELESS, BMP2, SUCLG2, PPP1CB, LHX3, MYBPC3, BMP1, CTSD, ATP2A2, PPP3CB, MGLL, MYLK3, PPP1CC,
CD36, GSR, WNT2, DNM1, PTPN11, SLC8A1, PPP3CA, PROK2, AK1, BANF1, MCRIP2, PTCH1, CPT1A, ARG2, ATXN3, TYRO3, PYCR1, PPP4C, PRKN, MCF2, PPP1CA, CRAT, VCP, MFN2, CST7,
CAPNS1, ALPG, ALPL, ALPP, CA1, PKN1, PPP2CA, CAV2, EXT1, FLT1, PDYN, MEFV, SLC3A2, INS, CAMK2G, MBP, HTR2C, CAST, PHB1, MAG, HTR1A, LAX1, MYO5A, FN1, CA2,
PITX2, FSCN1, ETS1, CAMP, G6PC1, RARS1, CAV3, STIM1, LBR, CRHR1, TFF1

Gene set: invertebrate muscular system
